tracer
Homo sapiens, Harmonizome dataset GeneRIF Biological Term Annotations

Set type: biological term
Association: gene-biological term associations from literature-supported statements describing functions of genes
Measurement: association by literature curation

Genes (10):
- APOE (apolipoprotein E)
- CASP3 (caspase 3)
- DRD2 (dopamine receptor D2)
- DRD3 (dopamine receptor D3)
- EDNRA (endothelin receptor type A)
- GRM5 (glutamate metabotropic receptor 5)
- ITGAV (integrin subunit alpha V)
- ITGB3 (integrin subunit beta 3)
- SLC6A4 (solute carrier family 6 member 4)
- SSTR2 (somatostatin receptor 2)
